Human papillomavirus type 118 E2
Homo sapiens, Enrichr library Virus-Host PPI P-HIPSTer 2020

Set type: human proteins that interact, or are predicted to interact, with a virus or viral protein
Resource: http://phipster.org/

Genes (55):
APP, ARHGEF11, ARHGEF4, ATM, B2M, BAG3, BRD4, BRDT, CD8A, CDK2, CSNK2A1, CTNNB1, DIAPH1, EGFR, ELAVL1, ENAH, ESR1, EVL, EZR, FASLG, FN1, GABARAP, GRB2, GSK3B, HNRNPA3,
HNRNPR, HSP90AA1, HSP90AB1, ITGA4, LILRB1, LRRK2, NUCLEOLIN, PFAS, RB1, RBL1, RBL2, RBM4, RPL23, SFN, SRC, SRPK2, STAT1, STAT3, TARS1, TRIB3, TRIM28, UBD, VCAM1, WASF1, YWHAB,
YWHAE, YWHAG, YWHAH, YWHAQ, YWHAZ
